substantia nigra cell line
Homo sapiens, Harmonizome dataset TISSUES Text-mining Tissue Protein Expression Evidence Scores

Set type: tissue
Association: protein-tissue associations from automated text-mining of biomedical literature
Measurement: association by text-mining

Genes (7):
- NQO1 (NAD(P)H quinone dehydrogenase 1)
- LPO (lactoperoxidase)
- ESR1 (estrogen receptor 1)
- MAOB (monoamine oxidase B)
- GPX5 (glutathione peroxidase 5)
- GPX4 (glutathione peroxidase 4)
- GPX1 (glutathione peroxidase 1)
